microRNA set: JTB
Species: Homo sapiens
Database: miEAA, NPInter mature

microRNAs (3):
hsa-miR-423-5p, hsa-miR-615-3p, hsa-miR-296-3p
